# Toxoplasma gondii Infection

Organism: Homo sapiens
Source: miEAA, HMDD precursor

microRNAs (14):
- hsa-mir-106a
- hsa-mir-106b
- hsa-mir-132
- hsa-mir-146a
- hsa-mir-155
- hsa-mir-17
- hsa-mir-18a
- hsa-mir-18b
- hsa-mir-19a
- hsa-mir-19b-1
- hsa-mir-19b-2
- hsa-mir-20a
- hsa-mir-20b
- hsa-mir-93
